Organism: Homo sapiens
Source: DisGeNET, all sources
Class: Disease or Syndrome

Score 0.3 or more (16):
TRAPPC2, CHST3, COL2A1, TRPV4, COL11A1, GLB1, BCL2, COL9A1, FLNA, FLT1, HSPG2, KDR, VEGFA, ADAMTSL2, DLL3, SOST

Score 0.1 to 0.3 (7):
ACAN, SMARCAL1, RPL10, MBTPS1, TRAPPC2B, IARS2, RNU4ATAC

Score below 0.1, mostly text-mined (6):
- CD38 (CD38 molecule)
- SULT2A1 (sulfotransferase family 2A member 1)
- ZAP70 (zeta chain of T cell receptor associated protein kinase 70)
- CCN6 (cellular communication network factor 6)
- CANT1 (calcium activated nucleotidase 1)
- ZNF547 (zinc finger protein 547)

Disease: Spondyloepiphyseal Dysplasia
UMLS: C0038015
